# negative regulation of Schwann cell proliferation

Organism: Rattus norvegicus
Source: Gene Ontology annotations
Aspect: biological process
Evidence codes: IDA direct assay; IMP mutant phenotype; ISO sequence orthology

Any process that decreases the frequency or extent of the multiplication or reproduction of Schwann cells, resulting in the expansion of their population. Schwann cells are a type of glial cell in the peripheral nervous system.

Genes annotated directly (8):
- Ascl2 (achaete-scute family bHLH transcription factor 2): involved in, IDA PMID:12196582
- Cers2 (ceramide synthase 2): involved in, IMP PMID:22393241
- Dicer1 (dicer 1 ribonuclease III): involved in, ISO
- Fas (Fas cell surface death receptor): involved in, IMP PMID:29970988
- Mir182 (microRNA 182): involved in, IDA PMID:22917588
- Rnf10 (ring finger protein 10): involved in, IDA PMID:18941509
- Ski (Ski proto-oncogene): acts upstream of or within, ISO
- Sox10 (SRY-box transcription factor 10): involved in, IMP PMID:25536222

Identifier: GO:0010626
Parent terms: is a regulation of Schwann cell proliferation; is a negative regulation of glial cell proliferation
Regulates: negatively regulates Schwann cell proliferation
